# potassium:chloride symporter activity

Organism: Canis lupus familiaris
Source: Gene Ontology annotations
Aspect: molecular function
Evidence codes: IBA biological aspect of ancestor; IEA electronic annotation

Enables the transfer of a solute or solutes from one side of a membrane to the other according to the reaction: K+(out) + Cl-(out) = K+(in) + Cl-(in).

Genes annotated directly (4):
- SLC12A8 (solute carrier family 12 member 8): enables, IBA; IEA
- SLC12A7 (solute carrier family 12 member 7): enables, IEA; IBA
- SLC12A5 (solute carrier family 12 member 5): enables, IEA; IBA
- SLC12A9 (solute carrier family 12 member 9): enables, IBA; IEA

Genes annotated directly: enables, IEA (5):
SLC12A2, SLC12A1, SLC12A3, SLC12A4, SLC12A6

Identifier: GO:0015379
Parent terms: is a potassium ion transmembrane transporter activity; is a chloride:monoatomic cation symporter activity
Child terms with annotated genes: sodium:potassium:chloride symporter activity (3)
